Organism: Homo sapiens
Source: DSigDB
Evidence: PubChem bioassay activity

Targets (10):
- CBFB (core-binding factor subunit beta): Potency 11.175 uM
- TDP1 (tyrosyl-DNA phosphodiesterase 1): Potency 2.6609 uM; Potency 3.7586 uM; Potency 5.1735 uM; Potency 5.8048 uM
- RUNX1 (RUNX family transcription factor 1): Potency 11.175 uM
- CYP3A4 (cytochrome P450 family 3 subfamily A member 4): Potency 5.0119 uM
- APOBEC3G (apolipoprotein B mRNA editing enzyme catalytic subunit 3G): Potency 26.6086 uM
- EHMT2 (euchromatic histone lysine methyltransferase 2): Potency 12.5893 uM
- ALDH1A1 (aldehyde dehydrogenase 1 family member A1): Potency 15.8489 uM
- MAPT (microtubule associated protein tau): Potency 7.9433 uM; Potency 11.2202 uM
- VDR (vitamin D receptor): Potency 14.1254 uM; Potency 17.7828 uM
- CYP1A2 (cytochrome P450 family 1 subfamily A member 2)

Compound: Indolophenanthridine
